Levocabastine H1-Antihistamine Action
Mus musculus, SMPDB, Enrichment Map gene sets

Identifier: SMP0060224
Note: members projected from human orthologs

Genes (8):
Gnaq, Gnb1, Gng2, Hrh1, Itpr1, Nfkb1, Plcb1, Prkcb
